# Hyperparathyroidism

Organism: Homo sapiens
Source: DisGeNET, all sources
Class: Disease or Syndrome

Score 0.3 or more (5):
- CASR (calcium sensing receptor)
- MEN1 (menin 1)
- CDC73 (cell division cycle 73)
- CCND1 (cyclin D1)
- PTH1R (parathyroid hormone 1 receptor)

Score 0.1 to 0.3 (13):
RET VDR CDKN1B CDKN2C ACTG2 CDKN1A CDKN2B FOXI1 GNAS KCNJ10 OCRL SLC26A4 PTH

Score below 0.1, mostly text-mined (93):
FGF23, HPT, LEP, CALCA, AP2S1, CTNNB1, EGFR, GAST, GNA11, IL6, TNFRSF11B, PHEX, WT1, GCM2, KL, AMELX, APC, ARR3, BMPR1A, BRCA2, BTF3P11, CFL1, CXADR, ACE, DMP1,
EZH2, FECH, G6PD, HRAS, HTC2, IFI27, IL6R, IL17A, LEPR, SMAD4, MDM4, ABCC1, MSH3, MTHFR, PCNA, ABCB1, PLCB3, PPY, PRKAR1A, PSMD9, PTGER2, PTGS2, PTHLH, CCL2, SDHB,
SDHD, SLC12A1, SMS, SPG7, SST, HNF1B, TCF21, TNF, UBE2I, VHL, WNT10B, MAFK, RGS5, TNFSF11, USP6, TBX4, EEF1E1, NR1I3, ZNF197, TRIM13, SPAG11B, ZNRD2, DCTN6, SEPHS1, PDSS1,
HPGDS, SOST, TMED7, ATRAID, LAMTOR1, CORO7, TPPP2, PTRH1, HT, SEMA3D, TICAM2, MIR25, CXADRP1, SPAG11A, TMED7-TICAM2, PPR1, H3P12, H3P23

UMLS: C0020502
